Rhabdomyosarcoma
Homo sapiens, Harmonizome dataset CTD Gene-Disease Associations

Link: http://ctdbase.org/detail.go?type=disease&acc=MESH:D012208
Set type: disease
Association: gene-disease associations by manual literature curation
Measurement: association by literature curation

Genes (613):
PMS2, CNR1, VEGFA, TIMM10, IGF2, PTCH1, PTMA, IL6, ABCB1, CASP3, CDKN1A, BCL2, MCL1, BIRC5, SGK1, CASP8, ERBB2, MAPK1, HIF1A, FAS, PARP1, ABCC1, RRM2, MAPK3, MDM2,
ABCG2, TNFSF10, TNF, BCL2L1, AXL, TNFRSF10B, GSTP1, TP53, TAP1, DDIT3, SFN, BAX, CASP9, THBS1, BBC3, NQO1, RUNX3, TFAP2A, CXCL8, GADD45A, SKP2, OSBPL10, NR3C1, GPX3, NDRG1,
ABCC2, JUN, F3, MYC, SOD2, TUBA4A, IGFBP7, PDE4B, PRKCD, IFNG, S100P, TNFSF9, BIRC3, PRNP, FHL1, BNIP3, IL18, H2AX, TOP2A, GDF15, EPO, KPNA2, PRKDC, BIRC2, IER3,
CFLAR, LMNB1, VCAM1, DKK3, CHEK2, IL1B, BAK1, DKK1, CXCL10, MXI1, BID, ICAM1, EGR1, DUSP2, SP1, KAT2B, PMAIP1, SRGN, CD44, SPON1, CSF2, SQSTM1, CXCL12, CASP1, IFITM1,
NRP1, GPX1, NFKBIA, IGFBP3, PROCR, CTH, RELA, SPP1, TFPI2, KLF6, IGFBP5, GADD45G, CDKN2A, HSPA8, TNNI3, RGL1, ATP7A, PLAT, CDKN1B, ATF5, CCND1, STAT1, KDM4B, CLU, RAD51,
DUSP4, CCNB1, XIAP, CCNG1, BCL2L11, PRC1, CYP3A5, CYCS, NR1I2, MSH6, ADAM19, PMEL, HSPB1, EDNRB, BRCA1, AKT1, VDR, FYN, SPHK1, CYP1A1, CD55, E2F1, MAGEA6, MMP9, PTPRG,
RRAS, SAT1, MGMT, SNX10, ID2, CCL2, ATM, PMP22, ATF3, FN1, DCN, DLC1, SERPINB2, CDKN3, MT-CO2, PLAU, ARHGDIB, SMAD2, TYMS, FOXO1, TRIM2, EMP3, ARL6IP5, MAP3K6, MT2A,
B2M, CCL4, TP53INP1, TIMP1, SPATA18, RRM2B, PHLDA1, CASP7, INHBA, RAB11FIP1, BNC2, TAGLN, FKBP5, SLC2A1, HMOX1, CTSL, TPM1, CCN2, CAT, FDFT1, SRM, RBM17, ZNF702P, POLA1, ABCC3,
TLR4, CRABP2, OSBPL6, LPAR1, HMGA2, LGALS3, GEM, FASLG, RB1, CALR, DUSP10, HSPH1, CEBPB, DOK4, GSTM1, CASP6, TFPI, H1-2, MET, DUSP1, CYP1A2, BUB3, XRCC5, ID3, SERPINE1,
PHLDA2, BIK, STAT3, CYP3A4, IL15, FOS, KEAP1, HSPA4L, VCAN, LHB, KLK6, COL13A1, AKAP12, PTX3, CCNB2, ALB, HOXA5, EGF, C6orf141, ISG15, IGF1, NEAT1, ADA, MAOA, SRI,
TGFB1, CDK2, LHX2, PTGS2, SNAP91, SSH3, ASS1, MATN2, NDUFS8, BTG2, CHEK1, EGFR, TAT, MT1X, TMPO, PNMA2, TUBG1, PRPH, MAP7, BCL2A1, DDIT4, SMPDL3A, YPEL5, PSD3, CDK1,
GPR137B, GSTO1, BUB1, MCM4, XAF1, GABARAPL1, SORBS2, BAG3, SLC7A5, BRCA2, LBH, BST2, CTNNB1, ZNF467, CYLD, TPI1, VLDLR, BSCL2, PPM1A, CDH3, EHMT2, GAS7, MTHFD1L, PLK1, TNC,
SLC22A5, MT1A, FLNC, GHR, ADRB2, NOS2, PAMR1, DPYSL4, CD80, ESR1, CREM, TCF7L2, BTG1, GAD1, ERCC1, RIPK2, RHOU, AK3, CDC6, LGALS8, CAMK2N1, ITPR1, DHRS2, KDELR3, CITED2,
UBE2C, MAP2K1, NGF, ATP2B4, ERBB4, TMEM200A, RIPPLY3, ZCCHC12, RGS1, SLC25A1, HSPE1, COL1A1, TOP2B, STOM, SORBS1, AURKB, PTEN, BNC1, TMC6, RPS27L, G6PD, ALAS1, TP53I3, PALLD, NBN,
PPM1D, RAC2, GJA1, PSMD12, KMT2A, GATA5, AVP, DST, RAMP1, LOXL2, HRAS, PCNA, LOX, TPD52L1, SPARC, RARB, GOLGA8A, IER5, PPIF, CTSH, OGT, ALDH1A1, RBM34, FAM171A1, CXCL11,
ACKR3, TDRD3, BTG3, IL2, TFF3, TNFAIP3, LMCD1, RGS2, ISG20, AHNAK2, MAP4K2, HSPA1A, CDH1, GSTA1, KYNU, TNFRSF19, SFRP2, S100A8, EDN1, POR, MAL, USP53, ANXA2, RGS13, HSPA12A,
IGSF11, MPO, NDC80, MALAT1, ADM, CD69, MAPKAPK2, PSAP, ACADVL, LINC00173, SCD, IL23A, PKDCC, GADD45B, MAPK9, MAP2K2, CCL3, CCNA2, RUNX1, RFC3, ANKRD28, GTPBP1, KANK4, MFNG, ANGPTL4,
MAPK10, APOD, F2RL1, THY1, TXNIP, CCND3, TXNRD1, BCAT1, EPHX1, SIDT2, HLA-G, KLHL24, PFKP, RCAN1, MAP3K8, PPP1R15A, TRIB1, INSIG1, DAB2, TGFB2, HSPA1B, APLNR, TTK, RASGRP2, EIF4EBP1,
BLVRB, SOCS3, BACC1, TCEAL2, SLC1A5, SLC43A3, HIC1, AREG, FNDC5, MEF2C, RORA, IKBKB, MAPK8, ITGA5, PPP3CA, MCM7, SLC31A1, MTHFD2, CXCR4, ALPK2, NETO2, CYP2C9, NUMB, SIPA1L2, KIFAP3,
EFNB3, PROS1, TYMP, PIR, KITLG, YPEL2, GSTM3, ADI1, ARHGAP24, IFT25, CYP1B1, ATF4, FCGR2B, RGS4, PLEKHA2, TCF4, VWF, CAV1, NEDD9, ZIC1, HMMR, CD14, KLHL36, EPCAM, TUBB3,
IGF2BP3, SPATA7, GFI1, TMEM45A, ABCC6, WEE1, RERG, MBNL3, GSK3B, BCL6, CXCL1, SMAD7, BNIP3L, RPS6KB1, FOSL1, EMP1, RRAGD, PCK2, TBL1X, PLEKHA5, SEPTIN4, HK2, PLA2G2A, STC2, HSP90AA1,
TOP1, AHCYL1, ALDH2, TSPAN4, ETV6, BORA, NELL2, TRIM22, RFTN1, ABCC5, GABARAPL3, HSPA2, MEIOB, EP300, FAM162B, ZNF827, ABCG1, LZTFL1, STK17A, STK4, PTPRZ1, MLLT3, NMU, CREB5, AP1S2,
PPP1R1B, ABCC4, THBD, ACO1, GATA3, VASN, SESN2, MYLK, CCAR1, TCF7, GPM6B, PAIP1, NPTX1, NUSAP1, HADH, REV3L, TBC1D4, CREBRF, PKIA, PLD3, PALS2, DRAM1, TLN2, LTF, PDK1,
PSAT1, UCHL1, MAP2K6, MSH2, HSPD1, PELO, SLC5A5, FRMD4B, LRIG1, INPP1, FAM111A, EFEMP2, PTGES, PLD1, ENO2, BUB1B, HSPA5, PDLIM5, FABP5, RBM25, JAG2, NFATC4, SYT1, SEC31A, LRBA,
CDC42EP3, FGD4, BAIAP2L1, TCF12, LIMCH1, TENT5A, HS3ST1, NFE2L2, PPIC, H2BC5, CCNG2, TSPO, TNFRSF10A
